Cell type: M2 macrophage, Lung, Lung Cancer
Species: Homo sapiens
Database: CellMarker 2.0
Cell Ontology: CL:0000890
Papers: Single-Cell RNA Sequencing in Lung Cancer: Revealing Phenotype Shaping of Stromal Cells in the Microenvironment. Frontiers in immunology 2022 (PMID 35126365)
Tissue: Lung
Condition: Lung Cancer

Marker genes (4):
- TREM2 (triggering receptor expressed on myeloid cells 2): review (PMID 35126365)
- MSR1 (macrophage scavenger receptor 1): reported as CD204; review (PMID 35126365)
- MRC1 (mannose receptor C-type 1): reported as CD206; review (PMID 35126365)
- PPARG (peroxisome proliferator activated receptor gamma): review (PMID 35126365)
